# guanylate cyclase activity

Organism: Xenopus laevis
Source: Gene Ontology annotations
Aspect: molecular function
Evidence codes: IEA electronic annotation

Catalysis of the reaction: GTP = 3',5'-cyclic GMP + diphosphate.

Genes annotated directly: enables, IEA (7):
- gucy1a2.S (guanylate cyclase 1, soluble, alpha 2 S homeolog)
- npr2.L (natriuretic peptide receptor 2 L homeolog)
- npr1.S (natriuretic peptide receptor 1 S homeolog)
- npr1.L (natriuretic peptide receptor 1 L homeolog)
- gucy1b1.S (guanylate cyclase 1 soluble subunit beta 1 S homeolog)
- gucy2d.S (guanylate cyclase 2D, membrane (retina-specific) S homeolog)
- gucy2c.L (guanylate cyclase 2C L homeolog)

Identifier: GO:0004383
Synonyms: guanylyl cyclase activity
Parent terms: is a cyclase activity; is a phosphorus-oxygen lyase activity
